Organism: Homo sapiens
Source: Gene Ontology annotations
Aspect: molecular function
Evidence codes: IDA direct assay; IEA electronic annotation; IPI physical interaction

Genes annotated directly (3):
- LIN7A (lin-7 cell polarity scaffold A): enables, IPI with MPP7 PMID:17237226; IEA
- DLG1 (discs large MAGUK scaffold protein 1): enables, IPI with MPP7 PMID:17332497
- LIN7C (lin-7 cell polarity scaffold C): enables, IDA (has input MPP7; has input DLG1) PMID:20702775; IEA

GO term: L27 domain binding
Binding to a L27 domain of a protein. L27 is composed of conserved negatively charged amino acids and a conserved aromatic amino acid. L27 domains can assemble proteins involved in signaling and establishment and maintenance of cell polarity into complexes by interacting in a heterodimeric manner.
Identifier: GO:0097016
Parent terms: is a protein domain specific binding
